# protein kinase inhibitor activity

Organism: Homo sapiens
Source: Gene Ontology annotations
Aspect: molecular function
Evidence codes: IBA biological aspect of ancestor; IDA direct assay; IEA electronic annotation; IMP mutant phenotype; ISS sequence or structural similarity; TAS traceable author statement

Binds to and stops, prevents or reduces the activity of a protein kinase.

Genes annotated directly (34):
- AKT1S1 (AKT1 substrate 1): enables, IDA (has input MTOR; part of negative regulation of TORC1 signaling) PMID:18372248
- ANKLE2 (ankyrin repeat and LEM domain containing 2): enables, IDA PMID:22770216
- CAMK2N1 (calcium/calmodulin dependent protein kinase II inhibitor 1): enables, IEA
- CAMK2N2 (calcium/calmodulin dependent protein kinase II inhibitor 2): enables, IEA
- CDKN1B (cyclin dependent kinase inhibitor 1B): enables, IMP PMID:8684460
- DEPTOR (DEP domain containing MTOR interacting protein): enables, IDA (has input MTOR; part of negative regulation of TORC1 signaling; part of positive regulation of autophagy) PMID:22017875; IDA (has input MTOR; part of negative regulation of TORC1 signaling; part of positive regulation of autophagy) PMID:22017876; IDA (has input MTOR; part of negative regulation of TORC1 signaling; part of positive regulation of autophagy) PMID:22017877; IDA (has input MTOR; part of negative regulation of TORC1 signaling) PMID:25936805; 2 more
- DNAJC3 (DnaJ heat shock protein family (Hsp40) member C3): enables, ISS; IEA
- DUS2 (dihydrouridine synthase 2): enables, IDA (has input EIF2AK2) PMID:18096616
- DUSP19 (dual specificity phosphatase 19): enables, ISS
- GMFB (glia maturation factor beta): enables, TAS PMID:8639570
- GMFG (glia maturation factor gamma): enables, TAS PMID:8639570
- GPRC5B (G protein-coupled receptor class C group 5 member B): enables, IEA
- GSKIP (GSK3B interacting protein): enables, IMP (has input GSK3B) PMID:16981698; IDA PMID:19830702
- HEXIM1 (HEXIM P-TEFb complex subunit 1): enables, IDA (has input CDK9) PMID:28431135
- ITPRIP (inositol 1,4,5-trisphosphate receptor interacting protein): enables, IBA; IEA
- MAPK8IP1 (mitogen-activated protein kinase 8 interacting protein 1): enables, TAS PMID:9933567
- MBIP (MAP3K12 binding inhibitory protein 1): enables, IDA (has input MAP3K12) PMID:10801814; IDA (has input EIF2AK2) PMID:26705305
- NCK1 (NCK adaptor protein 1): enables, IDA PMID:18835251
- NOLC1 (nucleolar and coiled-body phosphoprotein 1): enables, IDA (part of negative regulation of protein serine/threonine kinase activity) PMID:24657168
- NPM1 (nucleophosmin 1): enables, IDA (has input EIF2AK2) PMID:12882984
- PARVA (parvin alpha): enables, IMP PMID:15817463
- PPP1R1B (protein phosphatase 1 regulatory inhibitor subunit 1B): enables, TAS PMID:10604473
- PRKRIP1 (PRKR interacting protein 1): enables, ISS; IBA; IEA
- QARS1 (glutaminyl-tRNA synthetase 1): enables, IMP PMID:11096076
- SH3BP5 (SH3 domain binding protein 5): enables, IDA PMID:10339589; IBA
- SMCR8 (SMCR8-C9orf72 complex subunit): enables, IMP (has input ULK1) PMID:28195531
- SNCA (synuclein alpha): enables, TAS PMID:30194957
- SOCS1 (suppressor of cytokine signaling 1): enables, TAS PMID:9202125
- SOCS3 (suppressor of cytokine signaling 3): enables, TAS PMID:9266833; IDA (occurs in cytoplasmic side of plasma membrane; directly negatively regulates protein tyrosine kinase activity) PMID:9727029
- SPRY4 (sprouty RTK signaling antagonist 4): enables, IMP PMID:15584898; IBA
- TAOK3 (TAO kinase 3): enables, TAS PMID:10559204
- TRIB1 (tribbles pseudokinase 1): enables, IMP (part of regulation of MAPK cascade; has input MAP2K1; part of regulation of MAPK cascade; has input MAP2K4) PMID:15299019
- TRIB3 (tribbles pseudokinase 3): enables, IDA (part of regulation of MAPK cascade; has input MAP2K7; part of regulation of MAPK cascade; has input MAP2K1) PMID:15299019
- YWHAB (tyrosine 3-monooxygenase/tryptophan 5-monooxygenase activation protein beta): enables, IDA PMID:11555644

Genes annotated directly: enables, IBA (5):
- SPRY1 (sprouty RTK signaling antagonist 1)
- SPRY3 (sprouty RTK signaling antagonist 3)
- PAK1IP1 (PAK1 interacting protein 1)
- SPRY2 (sprouty RTK signaling antagonist 2)
- CDKN1A (cyclin dependent kinase inhibitor 1A)

Further genes annotated to more specific terms (55):
- CAV1 (caveolin 1)
- LRP6 (LDL receptor related protein 6)
- PRKAR1A (protein kinase cAMP-dependent type I regulatory subunit alpha)
- CEP43 (centrosomal protein 43)
- RPTOR (regulatory associated protein of MTOR complex 1)
- INKA1 (inka box actin regulator 1)
- PYDC1 (pyrin domain containing 1)
- CDKN2A (cyclin dependent kinase inhibitor 2A)
- PKIG (cAMP-dependent protein kinase inhibitor gamma)
- PREX2 (phosphatidylinositol-3,4,5-trisphosphate dependent Rac exchange factor 2)
- HSPA5 (heat shock protein family A (Hsp70) member 5)
- PRKAR2B (protein kinase cAMP-dependent type II regulatory subunit beta)
- CDKN2C (cyclin dependent kinase inhibitor 2C)
- KAT2B (lysine acetyltransferase 2B)
- PTPRC (protein tyrosine phosphatase receptor type C)
- PTPRB (protein tyrosine phosphatase receptor type B)
- LILRB4 (leukocyte immunoglobulin like receptor B4)
- GSTP1 (glutathione S-transferase pi 1)
- PPP5C (protein phosphatase 5 catalytic subunit)
- PKIA (cAMP-dependent protein kinase inhibitor alpha)
- PJA2 (praja ring finger ubiquitin ligase 2)
- PRKAG2 (protein kinase AMP-activated non-catalytic subunit gamma 2)
- DUSP3 (dual specificity phosphatase 3)
- MACROH2A1 (macroH2A.1 histone)
- CDKN2D (cyclin dependent kinase inhibitor 2D)
- PREX1 (phosphatidylinositol-3,4,5-trisphosphate dependent Rac exchange factor 1)
- HYAL2 (hyaluronidase 2)
- INCA1 (inhibitor of CDK, cyclin A1 interacting protein 1)
- RAB13 (RAB13, member RAS oncogene family)
- PRKAR2A (protein kinase cAMP-dependent type II regulatory subunit alpha)
- CASP3 (caspase 3)
- YWHAG (tyrosine 3-monooxygenase/tryptophan 5-monooxygenase activation protein gamma)
- RASIP1 (Ras interacting protein 1)
- SPRED1 (sprouty related EVH1 domain containing 1)
- HEXIM2 (HEXIM P-TEFb complex subunit 2)
- ATAD3A (ATPase family AAA domain containing 3A)
- DUSP22 (dual specificity phosphatase 22)
- CIT (citron rho-interacting serine/threonine kinase)
- HTRA2 (HtrA serine peptidase 2)
- INKA2 (inka box actin regulator 2)
- ANKRD42 (ankyrin repeat domain 42)
- TESK1 (testis associated actin remodelling kinase 1)
- SPRED2 (sprouty related EVH1 domain containing 2)
- SFN (stratifin)
- AKT1 (AKT serine/threonine kinase 1)
- CDKN1C (cyclin dependent kinase inhibitor 1C)
- CDKN2B (cyclin dependent kinase inhibitor 2B)
- PKIB (cAMP-dependent protein kinase inhibitor beta)
- PRKAR1B (protein kinase cAMP-dependent type I regulatory subunit beta)
- PRKCH (protein kinase C eta)
- RACK1 (receptor for activated C kinase 1)
- PPEF2 (protein phosphatase with EF-hand domain 2)
- HSPB1 (heat shock protein family B (small) member 1)
- IBTK (inhibitor of Bruton tyrosine kinase)
- CIB1 (calcium and integrin binding 1)

Identifier: GO:0004860
Parent terms: is a kinase inhibitor activity; is a protein kinase regulator activity
Child terms with annotated genes: protein serine/threonine kinase inhibitor activity (56); protein tyrosine kinase inhibitor activity (10)
